corticosteroid-binding globulin deficiency
Mus musculus, Alliance of Genome Resources disease annotations

An adrenal gland disease characterized by decreased levels of serum corticosteroid-binding globulin and cortisol, and in some cases hypo- or hypertension, and muscle fatigue that has material basis in heterozygous or homozygous mutation in the SERPINA6 gene on chromosome 14q32.

Identifier: DOID:0090030
Synonyms: CBG deficiency; Transcortin Deficiency
Parent terms: is a monogenic disease; is a Fatigue; is a adrenal gland disease
Evidence codes: IEA electronic annotation; TAS traceable author statement

Associated genes (1):
- Serpina6 (serine (or cysteine) peptidase inhibitor, clade A, member 6): implicated, TAS (Serpina6<tm1.1Mmp>) PMID:20022933; TAS (Serpina6<tm1.1Mmp>) PMID:22930537; TAS (Serpina6<tm1Tew>) PMID:16980625 | implicated via orthology, IEA based on SERPINA6 (Hsa)
